Organism: Homo sapiens
Source: Harmonizome dataset Reactome Pathways 2024
Set type: pathway
Association: protein-pathway associations from curated pathways
Measurement: association by literature curation

Genes (18):
- RPS6KA3 (ribosomal protein S6 kinase A3)
- CCKBR (cholecystokinin B receptor)
- PRKCA (protein kinase C alpha)
- SOS1 (SOS Ras/Rac guanine nucleotide exchange factor 1)
- MAPK3 (mitogen-activated protein kinase 3)
- MMP3 (matrix metallopeptidase 3)
- NRAS (NRAS proto-oncogene, GTPase)
- EGFR (epidermal growth factor receptor)
- MAPK1 (mitogen-activated protein kinase 1)
- RPS6KA1 (ribosomal protein S6 kinase A1)
- HRAS (HRas proto-oncogene, GTPase)
- RPS6KA2 (ribosomal protein S6 kinase A2)
- MAPK7 (mitogen-activated protein kinase 7)
- GRB2 (growth factor receptor bound protein 2)
- HBEGF (heparin binding EGF like growth factor)
- CREB1 (cAMP responsive element binding protein 1)
- GAST (gastrin)
- KRAS (KRas proto-oncogene, GTPase)

Set: Gastrin-CREB signalling pathway via PKC and MAPK
Link: https://reactome.org/PathwayBrowser/#/R-HSA-881907
